Organism: Homo sapiens
Source: Harmonizome dataset GO Biological Process Annotations
Set type: biological process
Association: gene-biological process associations from curated gene annotations
Measurement: association by literature curation

Genes (31):
BCL6, CCL19, CD55, CD80, CD83, CD86, FOXP3, GATA3, HLX, IL12B, IL12RB1, IL23A, IL23R, IL27, IL4, IL4R, IL6, IRF4, JAK3, MYB, NCKAP1L, PRKCQ, PRKCZ, RARA, RC3H1,
RIPK2, SASH3, SOCS5, TNFSF4, VSIR, XCL1

Gene set: regulation of cd4-positive, alpha-beta t cell activation
Any process that modulates the frequency, rate or extent of CD4-positive, alpha-beta T cell activation. (Gene Ontology, GO_2000514)
Link: http://amigo.geneontology.org/amigo/term/GO:2000514
